GGTLC3 (Homo sapiens): relations recorded in curated interaction databases

GGTLC3 interacts with CUL4B (BioGRID) [PMID 30945288].